GO term: isotype switching to IgG isotypes
Species: Sus scrofa
Database: Gene Ontology annotations
Description: The switching of activated B cells from IgM biosynthesis to biosynthesis of an IgG isotype, accomplished through a recombination process involving an intrachromosomal deletion between switch regions that reside 5' of the IgM and one of the IgG constant region gene segments in the immunoglobulin heavy chain locus.
Identifier: GO:0048291
Synonyms: class switching to IgG isotypes; isotype switch recombination to IgG isotypes
Parent terms: is a isotype switching
Aspect: biological process
Evidence codes: IEA electronic annotation

Genes annotated directly (1):
- HSPD1 (heat shock protein family D (Hsp60) member 1): involved in, IEA
